Disease: Immune dysregulation
Species: Homo sapiens
Database: DisGeNET, all sources
UMLS: C1844666
Class: Finding

Score 0.3 or more (4):
CTLA4, NFKB2, BLOC1S6, CARD14

Score 0.1 to 0.3 (7):
ACP5, IL2RB, LEPR, PLCG2, STAT1, LAT, FOXP3
